Organism: Homo sapiens
Source: Harmonizome dataset DisGeNET Gene-Disease Associations
Set type: disease
Association: gene-disease associations curated from genetic association studies
Measurement: genetic association by data aggregation from genome-wide association and other genetic association studies

Genes (11):
- DHCR7 (7-dehydrocholesterol reductase)
- GATA6 (GATA binding protein 6)
- CDK8 (cyclin dependent kinase 8)
- CRELD1 (CRELD disulfide isomerase 1)
- GDF1 (growth differentiation factor 1)
- EVC (EvC ciliary complex subunit 1)
- ZIC3 (Zic family zinc finger 3)
- EVC2 (EvC ciliary complex subunit 2)
- GATA4 (GATA binding protein 4)
- NR2F2 (nuclear receptor subfamily 2 group F member 2)
- MMP21 (matrix metallopeptidase 21)

Gene set: Common Atrium
Complete absence of the interatrial septum with common atrioventricular valve and two atrioventricular connections. (Human Phenotype Ontology, HP_0011565)
Link: https://www.disgenet.org/browser/0/1/0/C0392482
